PCDHGB5 (Homo sapiens): relations recorded in curated interaction databases

PCDHGB5 interacts with BSCL2 (BioGRID) [PMID 33961781]; C2CD2L (BioGRID) [PMID 33961781]; CBX6 (BioGRID) [PMID 33961781]; CCDC6 (BioGRID) [PMID 32062451]; CELSR3 (BioGRID) [PMID 33961781]; CFTR (IntAct) [PMID 26618866]; CLEC4D (BioGRID) [PMID 34709727]; CYP51A1 (BioGRID) [PMID 33961781]; DHRS7 (BioGRID) [PMID 33961781]; EPHX1 (BioGRID) [PMID 33961781]; ERN1 (BioGRID) [PMID 33961781]; FAM171A2 (BioGRID) [PMID 33961781]; FUT4 (BioGRID) [PMID 33961781]; GHDC (BioGRID) [PMID 33961781]; INHBE (BioGRID) [PMID 33961781]; LEMD3 (BioGRID) [PMID 33961781]; MAPT (IntAct) [PMID 35063084]; PCDHA9 (BioGRID) [PMID 33961781]; PCDHB3 (BioGRID) [PMID 33961781]; PCDHGB1 (IntAct/BioGRID) [PMID 28514442, 33961781]; PCDHGB2 (BioGRID) [PMID 33961781]; PCDHGB3 (BioGRID) [PMID 33961781]; PCDHGB4 (IntAct/BioGRID) [PMID 28514442, 33961781]; PCM1 (BioGRID) [PMID 32062451]; PNPLA6 (BioGRID) [PMID 33961781].
PCDHGB5 interacts with POM121 (BioGRID) [PMID 33961781]; POM121C (BioGRID) [PMID 33961781]; RAB6B (BioGRID) [PMID 33961781]; RDH11 (BioGRID) [PMID 33961781]; RET (BioGRID) [PMID 32062451]; RETSAT (BioGRID) [PMID 33961781]; RHBDD1 (BioGRID) [PMID 33961781]; RPL23 (BioGRID) [PMID 33961781]; RYK (IntAct/BioGRID) [PMID 33961781, 35384245]; SLC27A3 (BioGRID) [PMID 33961781]; SLC27A6 (BioGRID) [PMID 33961781]; SPECC1 (BioGRID) [PMID 33961781]; SRPRA (BioGRID) [PMID 33961781]; ST7 (BioGRID) [PMID 33961781]; TAF5L (BioGRID) [PMID 33961781]; TEX264 (BioGRID) [PMID 33961781]; TMPRSS11B (BioGRID) [PMID 34709727]; TMPRSS4 (BioGRID) [PMID 34709727]; TYW1 (BioGRID) [PMID 33961781].